# hypothalamus (part 4 of 9)

Organism: Mus musculus
Source: Alliance of Genome Resources curated wild-type expression
Aspect: anatomical structure
Further genes annotated only to more specific terms: 372

Genes expressed here, continued:
- Cckbr: (TS23, RNA in situ) PMID:16602821; (TS28, RNA in situ) PMID:16602821
- Nckap5l: (TS28, RNA in situ) PMID:16602821; (TS23, RNA in situ) PMID:16602821
- Rasgrf1: (TS23, RNA in situ) PMID:16602821; (TS28, RNA in situ) PMID:16602821; 2 more
- Lrp10: (TS28, RNA in situ) PMID:16602821; (TS23, RNA in situ) PMID:16602821
- Cdc42: (TS28, knock-in reporter) PMID:24194600; (TS23, RNA in situ) PMID:21267068
- Itgb1: (TS28, RNA in situ) PMID:16602821; (TS23, RNA in situ) PMID:16602821
- Gpr85: (TS26, RNA in situ) PMID:15018813
- Rere: (TS27, RNA in situ) PMID:15618518; (TS21, RNA in situ) PMID:15618518
- Unc5b: (TS24, RNA in situ) PMID:23457482
- Ptger4: (TS23, RNA in situ) PMID:16602821; (TS28, RNA in situ) PMID:16602821
- Fem1b: (TS28, RNA in situ) PMID:16602821; (TS23, RNA in situ) PMID:16602821
- Gnas: (TS23, RNA in situ) PMID:16602821; (TS28, RNA in situ) PMID:16602821
- Bsx: (TS20, RNA in situ) PMID:14678827; (TS22, RNA in situ) PMID:14678827; 2 more
- Arglu1: (TS28, RT-PCR) PMID:30698747
- Nrbp2: (TS28, knock-in reporter) PMID:24194600
- Epcam: (TS28, RNA in situ) PMID:16602821; (TS22, RNA in situ) PMID:14681479; 1 more
- Tmem35a: (TS27, RNA in situ) PMID:27170659; (TS23, RNA in situ) PMID:27170659; 1 more
- Snx3: (TS28, knock-in reporter) PMID:24194600
- Trnau1ap: (TS27, RNA in situ) PMID:16033648
- Hoxa2: (TS21, immunohistochemistry) PMID:11209945; (TS22, RNA in situ) PMID:14681479
- Atn1: (TS28, knock-in reporter) PMID:24194600
- Nudt9: (TS28, RNA in situ) PMID:16602821; (TS23, RNA in situ) PMID:16602821
- Pacsin1: (TS23, RNA in situ) PMID:16602821; (TS28, RNA in situ) PMID:16602821
- Gtf2ird1: (TS21, immunohistochemistry) PMID:12971990; (TS21, knock-in reporter) PMID:17239664; 6 more
- Slitrk4: (TS25, RNA in situ) PMID:14550773
- Helt (helt bHLH transcription factor): (TS20, RNA in situ) PMID:15071116
- Pou3f4: (TS26, immunohistochemistry) PMID:8543156; (TS23, RNA in situ) PMID:16602821; 11 more
- Auts2: (TS22, RNA in situ) PMID:14681479
- Hcfc2: (TS23, RNA in situ) PMID:16602821; (TS28, RNA in situ) PMID:16602821
- Acvr2b (activin receptor IIB): (TS23, RNA in situ) PMID:16602821; (TS28, RNA in situ) PMID:16602821
- Cops5: (TS27, RNA in situ) PMID:15618518; (TS27, RNA in situ) PMID:16033648
- Memo1: (TS22, RNA in situ) PMID:14681479
- Pcp4l1: (TS28, knock-in reporter) PMID:24194600
- Tyr (tyrosinase): (TS28, RNA in situ) PMID:16602821; (TS23, RNA in situ) PMID:16602821
- Pcdha: (TS22, RNA in situ) PMID:14681479
- Cplx1: (TS23, RNA in situ) PMID:16602821; (TS28, RNA in situ) PMID:16602821
- Myef2: (TS27, RNA in situ) PMID:16033648
- Rpp14: (TS22, RNA in situ) PMID:14681479
- Hsd11b2: (TS22, RNA in situ) PMID:14681479
- Fzd1: (TS22, RNA in situ) PMID:14681479; (TS28, knock-in reporter); 1 more
- Chrnb2: (TS22, RNA in situ) PMID:14681479; (TS23, RNA in situ) PMID:16602821; 2 more
- Slc8a3: (TS23, RNA in situ) PMID:21267068; (TS28, knock-in reporter) PMID:24194600
- S100b: (TS22, RNA in situ) PMID:14681479
- Dedd: (TS28, RNA in situ) PMID:16602821; (TS23, RNA in situ) PMID:16602821
- Foxa3: (TS23, RNA in situ) PMID:16602821; (TS28, RNA in situ) PMID:16602821
- Gpr101: (TS28, RT-PCR) PMID:23321696; (TS22, RNA in situ) PMID:14681479
- Alkal2: (TS23, RNA in situ) PMID:37291945
- Sptbn2: (TS28, knock-in reporter) PMID:24194600
- Abcf2: (TS22, RNA in situ) PMID:14681479
- Abca1: (TS28, knock-in reporter) PMID:24194600; (TS22, RNA in situ) PMID:14681479
- Vax2: (TS20, RNA in situ) PMID:10485894
- Srsf2: (TS27, RNA in situ) PMID:16033648
- Msx1: (TS23, RNA in situ) PMID:16602821; (TS28, RNA in situ) PMID:16602821; 1 more
- Nsmf: (TS23, RNA in situ) PMID:16602821; (TS28, RNA in situ) PMID:16602821
- Mtmr6: (TS22, RNA in situ) PMID:14681479
- Fgfr2: (TS23, RNA in situ) PMID:16602821; (TS22, RNA in situ) PMID:16123981; 2 more
- Gak: (TS23, RNA in situ) PMID:16602821; (TS28, RNA in situ) PMID:16602821
- Dmrtb1: (TS20, RNA in situ) PMID:41630050; (TS26, RNA in situ) PMID:41630050
- Nfs1: (TS23, RNA in situ) PMID:16602821; (TS28, RNA in situ) PMID:16602821
- Atp1b2: (TS22, RNA in situ) PMID:14681479
- Plcb1: (TS22, RNA in situ) PMID:14681479
- Has3: (TS28, knock-in reporter) PMID:24194600
- Rtn4ip1: (TS28, knock-in reporter) PMID:24194600
- Pcdh9: (TS22, RNA in situ) PMID:14681479; (TS28, knock-in reporter) PMID:24194600
- Snrk: (TS23, RNA in situ) PMID:16602821; (TS28, RNA in situ) PMID:16602821
- Trim25: (TS28, RNA in situ) PMID:7592654; (TS22, RNA in situ) PMID:14681479
- Htr1f: (TS22, RNA in situ) PMID:16824687; (TS28, knock-in reporter) PMID:24194600; 2 more
- Mrpl51: (TS28, knock-in reporter) PMID:24194600
- Cxcr5: (TS23, RNA in situ) PMID:16602821; (TS28, RNA in situ) PMID:16602821
- Gphn: (TS28, RNA in situ) PMID:16602821; (TS23, RNA in situ) PMID:16602821
- Lrrc49: (TS28, knock-in reporter) PMID:24194600
- Dazap1: (TS22, RNA in situ) PMID:14681479; (TS27, RNA in situ) PMID:16033648
- Sparcl1 (SPARC-like 1): (TS28, RNA in situ) PMID:16602821; (TS23, RNA in situ) PMID:16602821
- Acadm: (TS23, RNA in situ) PMID:16602821; (TS28, knock-in reporter) PMID:24194600; 2 more
- Clcn1 (chloride channel, voltage-sensitive 1): (TS28, RNA in situ) PMID:16602821; (TS23, RNA in situ) PMID:16602821
- Fbxo30: (TS28, knock-in reporter) PMID:24194600
- Chpt1: (TS28, knock-in reporter) PMID:24194600
- Efna4: (TS28, RNA in situ) PMID:16602821; (TS23, RNA in situ) PMID:16602821
- Acvr1c: (TS28, RNA in situ) PMID:16602821
- Pkm: (TS22, RNA in situ) PMID:14681479
- Crebzf (CREB/ATF bZIP transcription factor): (TS28, RNA in situ) PMID:16602821; (TS23, RNA in situ) PMID:16602821
- Ppargc1b: (TS27, RNA in situ) PMID:16033648
- Fgfr1: (TS28, RNA in situ) PMID:16602821; (TS22, RNA in situ) PMID:14681479; 1 more
- Pskh1: (TS28, knock-in reporter) PMID:24194600
- Cntn5: (TS28, immunohistochemistry) PMID:28346043; (TS28, RNA in situ) PMID:28346043
- Prickle2: (TS28, RNA in situ) PMID:16487141; (TS25, RNA in situ) PMID:16487141; 1 more
- Etv6: (TS22, RNA in situ) PMID:14681479; (TS28, RNA in situ) PMID:16602821; 1 more
- Lrrtm3: (TS28, RT-PCR) PMID:17098871; (TS22, RNA in situ) PMID:21345367; 2 more
- Pomc: (TS24, RNA in situ) PMID:20436479; (TS24, RNA in situ) PMID:39025297; 13 more
- Lix1: (TS22, RNA in situ) PMID:14681479; (TS23, RNA in situ) PMID:12638132
- Camkk1: (TS23, RNA in situ) PMID:16602821; (TS28, RNA in situ) PMID:16602821
- Rpl7l1: (TS28, knock-in reporter) PMID:24194600
- Abhd4: (TS28, RNA in situ) PMID:16602821; (TS23, RNA in situ) PMID:16602821
- Rbm4b: (TS28, knock-in reporter) PMID:24194600; (TS27, RNA in situ) PMID:16033648
- Ppp3ca: (TS23, RNA in situ) PMID:21267068
- Ahctf1: (TS23, RNA in situ) PMID:16602821; (TS28, RNA in situ) PMID:16602821
- Palb2: (TS28, knock-in reporter) PMID:24194600
- Uqcrc1: (TS22, RNA in situ) PMID:14681479
- Syt13: (TS22, RNA in situ) PMID:14681479
- Syncrip (synaptotagmin binding, cytoplasmic RNA interacting protein): (TS27, RNA in situ) PMID:16033648; (TS22, RNA in situ) PMID:14681479
- En1: (TS23, RNA in situ) PMID:16602821; (TS28, RNA in situ) PMID:16602821
- Ppp6c: (TS23, RNA in situ) PMID:16602821; (TS28, RNA in situ) PMID:16602821
- Gli3 (GLI-Kruppel family member GLI3): (TS23, RNA in situ) PMID:16602821; (TS20, RNA in situ) PMID:16957084; 2 more
- Scarb1: (TS28, knock-in reporter) PMID:24194600
- Kcnj10: (TS28, knock-in reporter) PMID:24194600
- Cdk5 (cyclin dependent kinase 5): (TS28, RNA in situ) PMID:16602821; (TS22, RNA in situ) PMID:14681479; 1 more
- Slc35d1: (TS28, knock-in reporter) PMID:24194600
- Dazl: (TS27, RNA in situ) PMID:16033648
- Sirt7: (TS23, RNA in situ) PMID:16602821; (TS28, RNA in situ) PMID:16602821
- S1pr4: (TS23, RNA in situ) PMID:16602821; (TS28, RNA in situ) PMID:16602821
- Dtx3l: (TS20, RNA in situ) PMID:18069692; (TS22, RNA in situ) PMID:18069692
- Ndrg4: (TS23, RNA in situ) PMID:16602821; (TS21, RNA in situ) PMID:15618518; 3 more
- Tox4: (TS28, knock-in reporter) PMID:24194600
- Cxcl12: (TS22, RNA in situ) PMID:14681479; (TS23, RNA in situ) PMID:16602821; 1 more
- Adcy3: (TS28, RNA in situ) PMID:16615126; (TS22, RNA in situ) PMID:14681479
- Smad2: (TS20, immunohistochemistry) PMID:12799085
- Dlg2: (TS28, RNA in situ) PMID:16602821; (TS23, RNA in situ) PMID:16602821
- Or8b39 (olfactory receptor family 8 subfamily B member 39): (TS23, RNA in situ) PMID:16602821; (TS28, RNA in situ) PMID:16602821
- Col9a3: (TS23, RNA in situ) PMID:16602821; (TS28, RNA in situ) PMID:16602821
- Ypel1: (TS28, knock-in reporter) PMID:24194600
- Kctd18: (TS28, RNA in situ) PMID:16602821; (TS23, RNA in situ) PMID:16602821
- Wfs1: (TS27, RNA in situ) PMID:24694561; (TS26, RNA in situ) PMID:24694561; 3 more
- Dmap1: (TS28, knock-in reporter) PMID:24194600
- Rtn1: (TS28, RNA in situ) PMID:14664809; (TS28, knock-in reporter) PMID:24194600
- Hnrnpl: (TS27, RNA in situ) PMID:16033648
- Ift88: (TS28, knock-in reporter) PMID:24194600
- Cox6b1: (TS22, RNA in situ) PMID:14681479
- Dlg1: (TS28, RNA in situ) PMID:16602821; (TS23, RNA in situ) PMID:16602821
- Clstn1: (TS26, RNA in situ) PMID:11161476; (TS28, RNA in situ) PMID:16602821; 1 more
- Creb3l4 (cAMP responsive element binding protein 3-like 4): (TS28, RNA in situ) PMID:16602821; (TS23, RNA in situ) PMID:16602821
- Rax: (TS24, RNA in situ) PMID:20436479; (TS20, RNA in situ) PMID:20436479; 4 more
- Atp5mc3: (TS22, RNA in situ) PMID:14681479
- Pank3 (pantothenate kinase 3): (TS22, RNA in situ) PMID:14681479; (TS28, knock-in reporter) PMID:24194600
- Cysltr1: (TS23, RNA in situ) PMID:16602821; (TS28, RNA in situ) PMID:16602821
- Tacc2: (TS27, RNA in situ) PMID:15618518
- F2rl2: (TS28, RNA in situ) PMID:16602821; (TS23, RNA in situ) PMID:16602821
- Uqcrh: (TS22, RNA in situ) PMID:14681479
- Acly: (TS22, RNA in situ) PMID:14681479
- Dnajc16: (TS28, knock-in reporter) PMID:24194600; (TS22, RNA in situ) PMID:14681479
- Wnt5b: (TS23, RNA in situ) PMID:16602821; (TS28, RNA in situ) PMID:16602821
- Sec63: (TS28, knock-in reporter) PMID:24194600
- Gm20186: (TS22, RNA in situ) PMID:14681479
- Crim1: (TS23, RNA in situ) PMID:16602821; (TS28, RNA in situ) PMID:16602821
- Mir135a-1: (TS22, RNA in situ) PMID:30578296; (TS24, RNA in situ) PMID:30578296; 2 more
- Man1a2: (TS22, RNA in situ) PMID:14681479; (TS28, RNA in situ) PMID:16602821; 1 more
- Wnt11: (TS22, RNA in situ) PMID:14681479; (TS23, RNA in situ) PMID:21267068
- Dusp11: (TS28, RNA in situ) PMID:16602821; (TS23, RNA in situ) PMID:16602821
- Eef1b2: (TS28, RNA in situ) PMID:16602821; (TS23, RNA in situ) PMID:16602821
- Gpr22: (TS28, knock-in reporter) PMID:24194600
- Pes1: (TS28, knock-in reporter) PMID:24194600
- Hmgcs1 (3-hydroxy-3-methylglutaryl-Coenzyme A synthase 1): (TS22, RNA in situ) PMID:14681479
- Ntrk3: (TS22, RNA in situ) PMID:14681479; (TS28, RNA in situ) PMID:8223273; 3 more
- Cnbp: (TS27, RNA in situ) PMID:16033648; (TS28, knock-in reporter) PMID:24194600
- Adgra1: (TS28, knock-in reporter) PMID:24194600
- Phf21a: (TS21, RNA in situ) PMID:15618518
- Jph3: (TS28, RNA in situ) PMID:14559359
- Gjc2: (TS28, northern) PMID:11501764
- Gfpt1: (TS28, knock-in reporter) PMID:24194600
- Ulk1: (TS28, RNA in situ) PMID:16602821; (TS23, RNA in situ) PMID:16602821
- Pax4: (TS21, RNA in situ) PMID:15618518
- Ppp6r2: (TS28, knock-in reporter) PMID:24194600; (TS23, RNA in situ) PMID:16602821; 1 more
- Yju2: (TS28, knock-in reporter) PMID:24194600
- Ovol1: (TS28, knock-in reporter) PMID:24194600
- Snapc1: (TS28, knock-in reporter) PMID:24194600
- Vcan: (TS28, RNA in situ) PMID:16602821; (TS23, RNA in situ) PMID:16602821
- Zfp385a: (TS23, RNA in situ) PMID:16602821; (TS28, RNA in situ) PMID:16602821
- Suv39h1: (TS23, RNA in situ) PMID:16602821; (TS28, RNA in situ) PMID:16602821
- Pou3f2 (POU domain, class 3, transcription factor 2): (TS24, immunohistochemistry) PMID:8543156; (TS26, immunohistochemistry) PMID:8543156; 4 more
- Syt2: (TS22, RNA in situ) PMID:14681479
- Sox21: (TS27, RNA in situ) PMID:15618518; (TS22, RNA in situ) PMID:21525287; 2 more
- Gpd2: (TS22, RNA in situ) PMID:14681479
- Prps1: (TS23, RNA in situ) PMID:16602821; (TS28, RNA in situ) PMID:16602821
- Brdt: (TS23, RNA in situ) PMID:16602821; (TS28, RNA in situ) PMID:16602821
- Sirpa: (TS23, RNA in situ) PMID:16602821; (TS28, knock-in reporter) PMID:24194600; 1 more
- Mid2: (TS22, RNA in situ) PMID:14681479
- Cxcl9: (TS23, RNA in situ) PMID:16602821; (TS28, RNA in situ) PMID:16602821
- Slc5a3: (TS22, RNA in situ) PMID:14681479
- Tmx2: (TS28, knock-in reporter) PMID:24194600
- Csmd3: (TS22, RNA in situ) PMID:21862448; (TS23, RNA in situ) PMID:21862448; 1 more
- Astn2: (TS23, RNA in situ) PMID:16602821; (TS28, RNA in situ) PMID:16602821
- Abcb6: (TS28, RNA in situ) PMID:16602821; (TS23, RNA in situ) PMID:16602821
- Rptor: (TS28, RNA in situ) PMID:16602821; (TS23, RNA in situ) PMID:16602821
- Prdx5: (TS27, RNA in situ) PMID:15618518
- Ccr8: (TS28, RNA in situ) PMID:16602821
- Phactr4 (phosphatase and actin regulator 4): (TS28, RNA in situ) PMID:16602821; (TS23, RNA in situ) PMID:16602821
- Dennd6b: (TS23, RNA in situ) PMID:21267068
- Bmp1: (TS28, RNA in situ) PMID:16602821; (TS23, RNA in situ) PMID:16602821
- Tgm2: (TS26, RT-PCR) PMID:15857675; (TS28, RT-PCR) PMID:15857675
- Arhgap5: (TS23, RNA in situ) PMID:16602821; (TS22, RNA in situ) PMID:14681479; 2 more
- Mars1: (TS22, RNA in situ) PMID:14681479
- Ephb3: (TS28, RNA in situ) PMID:16602821; (TS23, RNA in situ) PMID:16602821
- Rps6ka2: (TS22, RNA in situ) PMID:14681479
- Lhx8 (LIM homeobox protein 8): (TS20, RNA in situ) PMID:20436479; (TS24, RNA in situ) PMID:20436479; 6 more
- Chrd: (TS28, RNA in situ) PMID:16602821; (TS23, RNA in situ) PMID:16602821; 1 more
- Lamp2 (lysosomal-associated membrane protein 2): (TS28, RNA in situ) PMID:16602821; (TS23, RNA in situ) PMID:16602821
- Zcchc18: (TS27, RNA in situ) PMID:16033648
- Ginm1: (TS28, knock-in reporter) PMID:24194600
- Fabp5 (fatty acid binding protein 5, epidermal): (TS28, RNA in situ) PMID:16602821; (TS23, RNA in situ) PMID:16602821
- Chst15: (TS22, RNA in situ) PMID:14681479
- Arpc5l: (TS28, knock-in reporter) PMID:24194600
- Pold3: (TS28, RNA in situ) PMID:16602821; (TS23, RNA in situ) PMID:16602821; 1 more
- Cab39l: (TS28, RNA in situ) PMID:16602821; (TS23, RNA in situ) PMID:16602821; 1 more
- Mbd2: (TS28, RNA in situ) PMID:16602821; (TS23, RNA in situ) PMID:16602821
- Odc1: (TS23, RNA in situ) PMID:16602821; (TS22, RNA in situ) PMID:14681479; 2 more
- Pdzrn4: (TS20, RNA in situ) PMID:16860307
- Gsx2: (TS21, RNA in situ) PMID:17804629; (TS20, RNA in situ) PMID:7619729
- Prmt8: (TS27, RNA in situ) PMID:16033648
- Plcd3: (TS22, RNA in situ) PMID:14681479
- Mmp8: (TS28, knock-in reporter) PMID:24194600
- Pou2f2: (TS21, RNA in situ) PMID:21525287; (TS21, RNA in situ) PMID:15618518; 1 more
- Fezf2: (TS23, RNA in situ) PMID:15188439; (TS23, RNA in situ) PMID:16602821; 2 more
- Pip5k1b: (TS28, RNA in situ) PMID:15018809
- Man2b1: (TS22, RNA in situ) PMID:14681479
- Ccl4: (TS28, RNA in situ) PMID:16602821
- Atg5: (TS28, RNA in situ) PMID:16602821; (TS23, RNA in situ) PMID:16602821
- Efcab6: (TS28, knock-in reporter) PMID:24194600
- Nr3c2: (TS21, RNA in situ) PMID:15618518
- Brd4: (TS27, RNA in situ) PMID:15618518; (TS21, RNA in situ) PMID:15618518
- Rtn4: (TS28, immunohistochemistry) PMID:22860215; (TS27, RNA in situ) PMID:15618518; 3 more
- Gpx3: (TS28, knock-in reporter) PMID:24194600; (TS22, RNA in situ) PMID:21948268
- Stat3: (TS27, RNA in situ) PMID:15618518; (TS21, RNA in situ) PMID:15618518
- Pitpnm2: (TS23, RNA in situ) PMID:16602821; (TS28, RNA in situ) PMID:16602821
- Plxna4: (TS20, RNA in situ) PMID:18617019; (TS23, RNA in situ) PMID:18617019; 2 more
- Wif1: (TS22, RNA in situ) PMID:14681479; (TS28, RNA in situ) PMID:18586116; 1 more
- Arhgap44: (TS28, RNA in situ) PMID:16602821; (TS23, RNA in situ) PMID:16602821
- Arrdc1: (TS28, knock-in reporter) PMID:24194600
- Galntl6: (TS22, RNA in situ) PMID:14681479
- Rrp8: (TS28, knock-in reporter) PMID:24194600; (TS28, RNA in situ) PMID:16602821; 1 more
- Bmx: (TS23, RNA in situ) PMID:16602821; (TS28, RNA in situ) PMID:16602821
- Degs1: (TS22, RNA in situ) PMID:14681479
- Sertad4b: (TS22, RNA in situ) PMID:14681479; (TS28, knock-in reporter) PMID:24194600
- Nova1: (TS28, RNA in situ) PMID:16602821; (TS23, RNA in situ) PMID:16602821; 2 more
- Copg1: (TS22, RNA in situ) PMID:14681479
- Htr5a: (TS23, RNA in situ) PMID:16602821; (TS28, RNA in situ) PMID:16602821
- Cspg5: (TS28, RNA in situ) PMID:16602821; (TS23, RNA in situ) PMID:16602821
- Cfap410: (TS22, RNA in situ) PMID:14681479
- Stk16: (TS28, knock-in reporter) PMID:24194600
- Cpt2: (TS28, RNA in situ) PMID:16602821; (TS23, RNA in situ) PMID:16602821; 1 more
- Atp5po: (TS28, knock-in reporter) PMID:24194600
- Cln3: (TS28, immunohistochemistry) PMID:25303899; (TS23, RNA in situ) PMID:16602821; 1 more
- Bmp6: (TS28, RNA in situ) PMID:16602821; (TS23, RNA in situ) PMID:16602821
- Rnf112: (TS28, knock-in reporter) PMID:24194600
- 4933427D14Rik: (TS28, knock-in reporter) PMID:24194600
- Acss1: (TS22, RNA in situ) PMID:14681479
- Sin3b: (TS28, RNA in situ) PMID:16602821; (TS21, RNA in situ) PMID:15618518; 1 more
- Gnpat: (TS22, RNA in situ) PMID:14681479
- Cdh2: (TS22, RNA in situ) PMID:14681479
- Cnih1: (TS22, RNA in situ) PMID:14681479
- Ptcd2: (TS27, RNA in situ) PMID:16033648
- Zdhhc2: (TS22, RNA in situ) PMID:21862448; (TS22, RNA in situ) PMID:21525287; 4 more
- Map3k2: (TS22, RNA in situ) PMID:14681479; (TS28, RNA in situ) PMID:16602821; 1 more
- Adam5: (TS27, RNA in situ) PMID:16033648
- Tra2a: (TS28, knock-in reporter) PMID:24194600
- Ret: (TS21, RNA in situ) PMID:15618518; (TS27, RNA in situ) PMID:15618518
- Celf6: (TS28, knock-in reporter) PMID:24194600; (TS27, RNA in situ) PMID:16033648
- Hecw1: (TS22, RNA in situ) PMID:14681479
- Elfn1: (TS28, western) PMID:25047565
- Otx1: (TS28, RNA in situ) PMID:16602821; (TS23, RNA in situ) PMID:16602821; 4 more
- Eif4e3: (TS28, RNA in situ) PMID:16602821; (TS23, RNA in situ) PMID:16602821
- Tsc22d1: (TS22, RNA in situ) PMID:14681479
- Mki67: (TS22, immunohistochemistry) PMID:23665444; (TS24, immunohistochemistry) PMID:28766996; 2 more
- Tagln3 (transgelin 3): (TS23, RNA in situ) PMID:16602821; (TS28, RNA in situ) PMID:16602821
- Hnrnpk: (TS27, RNA in situ) PMID:16033648
- Supt7l: (TS27, RNA in situ) PMID:16033648
- Ntsr1: (TS28, RNA in situ) PMID:16602821; (TS23, RNA in situ) PMID:16602821
- Tlcd5: (TS28, knock-in reporter) PMID:24194600
- Irx1: (TS22, RNA in situ) PMID:14681479; (TS27, RNA in situ) PMID:15618518; 1 more
- Snrnp70: (TS27, RNA in situ) PMID:16033648
- Cct4: (TS28, knock-in reporter) PMID:24194600
- Cdr1os: (TS28, RT-PCR) PMID:29887379
- Usf3: (TS28, knock-in reporter) PMID:24194600
- Nrsn1: (TS28, western) PMID:16527258; (TS28, knock-in reporter) PMID:24194600
- Bclaf3: (TS23, RNA in situ) PMID:16602821; (TS28, RNA in situ) PMID:16602821
- Prkab2 (protein kinase, AMP-activated, beta 2 non-catalytic subunit): (TS28, knock-in reporter) PMID:24194600
- Slc17a6: (TS28, knock-in reporter) PMID:24194600; (TS23, RNA in situ) PMID:21267068; 1 more
- Arhgap23: (TS28, knock-in reporter) PMID:24194600
- Nsun7: (TS28, knock-in reporter) PMID:24194600
- Ift74: (TS28, knock-in reporter) PMID:24194600
- Mmgt2: (TS28, knock-in reporter) PMID:24194600
- Ftsj3: (TS28, RNA in situ) PMID:16602821; (TS23, RNA in situ) PMID:16602821; 1 more
- Gsc2: (TS28, RNA in situ) PMID:16602821; (TS23, RNA in situ) PMID:16602821
- Smarca1: (TS23, RNA in situ) PMID:16602821; (TS28, RNA in situ) PMID:16602821
- Oasl2: (TS23, RNA in situ) PMID:16602821; (TS28, RNA in situ) PMID:16602821
- Npepps: (TS22, RNA in situ) PMID:14681479
- Rhbdl3: (TS23, RNA in situ) PMID:16602821; (TS28, RNA in situ) PMID:16602821
- Bub1: (TS22, RNA in situ) PMID:14681479
- Hacl1: (TS23, RNA in situ) PMID:16602821; (TS28, RNA in situ) PMID:16602821
- Homer3: (TS22, immunohistochemistry) PMID:32070057; (TS22, RNA in situ) PMID:32070057
- Snapin: (TS28, knock-in reporter) PMID:24194600
- Lmf1: (TS26, RT-PCR) PMID:25302068
- Dgcr8: (TS28, RNA in situ) PMID:16602821; (TS23, RNA in situ) PMID:16602821
- Dse: (TS28, knock-in reporter) PMID:24194600
- Rnf13 (ring finger protein 13): (TS28, knock-in reporter) PMID:24194600
- Plxnb1: (TS23, RNA in situ) PMID:18617019; (TS21, RNA in situ) PMID:18617019; 3 more
- Gpr37: (TS23, RNA in situ) PMID:16602821; (TS28, RNA in situ) PMID:16602821; 1 more
- Hnrnpr: (TS27, RNA in situ) PMID:16033648
- Ebf3 (early B cell factor 3): (TS20, RNA in situ) PMID:9389446
- Mex3b: (TS28, knock-in reporter) PMID:24194600
- Nsun5: (TS28, knock-in reporter) PMID:24194600
- Gaa (glucosidase, alpha, acid): (TS24, RNA in situ) PMID:10233847; (TS23, RNA in situ) PMID:16602821; 1 more
- Entpd6: (TS22, RNA in situ) PMID:14681479
- Bmp15: (TS28, RNA in situ) PMID:16602821; (TS23, RNA in situ) PMID:16602821
- Sub1 (SUB1 homolog, transcriptional regulator): (TS27, RNA in situ) PMID:16033648
- Dcaf10: (TS28, knock-in reporter) PMID:24194600
- Dus2 (dihydrouridine synthase 2): (TS27, RNA in situ) PMID:16033648
- Arl4c: (TS23, RNA in situ) PMID:16602821; (TS28, RNA in situ) PMID:16602821
- Prdm15: (TS21, RNA in situ) PMID:15618518
- Ppp1r35: (TS28, knock-in reporter) PMID:24194600
- Grsf1: (TS27, RNA in situ) PMID:16033648
- Cd247: (TS28, RNA in situ) PMID:16602821; (TS23, RNA in situ) PMID:16602821
- Tex2: (TS28, knock-in reporter) PMID:24194600
- Rest: (TS28, RNA in situ) PMID:16602821; (TS23, RNA in situ) PMID:16602821
- Rexo2: (TS28, knock-in reporter) PMID:24194600
- Spata2 (spermatogenesis associated 2): (TS23, RNA in situ) PMID:16602821; (TS28, RNA in situ) PMID:16602821
- Phkg2: (TS28, knock-in reporter) PMID:24194600
- Gap43: (TS21, RNA in situ) PMID:12106019; (TS22, immunohistochemistry) PMID:12106019; 6 more
- Gpatch4: (TS27, RNA in situ) PMID:16033648
- Camk1: (TS23, RNA in situ) PMID:16602821; (TS28, knock-in reporter) PMID:24194600; 4 more
- Sf3b6: (TS27, RNA in situ) PMID:16033648
- Adcy1: (TS22, RNA in situ) PMID:14681479; (TS28, RNA in situ) PMID:15844169; 3 more
- Sf3a3: (TS27, RNA in situ) PMID:16033648
- Sox5: (TS21, RNA in situ) PMID:15618518; (TS21, RNA in situ) PMID:21525287; 3 more
- Tenm2: (TS27, RNA in situ) PMID:16919471; (TS22, RNA in situ) PMID:14681479; 1 more
- Tmeff1: (TS22, RNA in situ) PMID:14681479
- Ccr9: (TS28, RNA in situ) PMID:16602821; (TS23, RNA in situ) PMID:16602821
- Fh1: (TS22, RNA in situ) PMID:14681479
- Nhlh2: (TS27, RNA in situ) PMID:15618518; (TS21, RNA in situ) PMID:15618518
- Dhcr24: (TS28, RNA in situ) PMID:16602821; (TS23, RNA in situ) PMID:16602821
- Nsf: (TS28, knock-in reporter) PMID:24194600; (TS28, RNA in situ) PMID:16602821; 1 more
- Cdkl5: (TS28, western) PMID:18701457
- Sall4: (TS23, RNA in situ) PMID:16602821; (TS28, RNA in situ) PMID:16602821
- Hmgb1: (TS22, RNA in situ) PMID:21525287; (TS27, RNA in situ) PMID:15618518; 2 more
- Dnajc9: (TS28, knock-in reporter) PMID:24194600
- Rfxank: (TS28, RNA in situ) PMID:16602821; (TS23, RNA in situ) PMID:16602821
- Gmppa (GDP-mannose pyrophosphorylase A): (TS28, RNA in situ) PMID:16602821; (TS23, RNA in situ) PMID:16602821
- Nr2e1: (TS21, RNA in situ) PMID:21525287; (TS21, RNA in situ) PMID:15618518; 3 more
- Tgtp1: (TS22, RNA in situ) PMID:14681479
- Gabrg2: (TS28, RNA in situ) PMID:16602821; (TS23, RNA in situ) PMID:16602821
- Snca: (TS23, RNA in situ) PMID:16602821; (TS28, RNA in situ) PMID:16602821
- Prkcd: (TS28, RNA in situ) PMID:16602821; (TS23, RNA in situ) PMID:16602821
- Neo1: (TS22, RNA in situ) PMID:14681479; (TS24, RNA in situ) PMID:23457482; 3 more
- Elovl2: (TS22, RNA in situ) PMID:14681479
- Aco2: (TS22, RNA in situ) PMID:14681479; (TS23, RNA in situ) PMID:16602821; 1 more
- Eif2b1: (TS28, RNA in situ) PMID:16602821; (TS23, RNA in situ) PMID:16602821
- Usp38: (TS28, knock-in reporter) PMID:24194600
- Stil: (TS22, RNA in situ) PMID:14681479
- Srp9: (TS28, knock-in reporter) PMID:24194600
- Vangl1: (TS25, RNA in situ) PMID:16487141; (TS28, RNA in situ) PMID:16487141
- Slco3a1: (TS23, RNA in situ) PMID:21267068
- Casp6: (TS23, RNA in situ) PMID:16602821; (TS28, RNA in situ) PMID:16602821
- Mtmr1: (TS22, RNA in situ) PMID:14681479; (TS28, knock-in reporter)
- Slc7a3: (TS28, RNA in situ) PMID:9334265
- Plcb4 (phospholipase C, beta 4): (TS22, RNA in situ) PMID:14681479
- Fyco1: (TS23, RNA in situ) PMID:16602821; (TS28, RNA in situ) PMID:16602821
- Rps25: (TS23, RNA in situ) PMID:16602821; (TS28, RNA in situ) PMID:16602821
- Ackr2: (TS28, RNA in situ) PMID:16602821; (TS23, RNA in situ) PMID:16602821
- Eif4a1: (TS27, RNA in situ) PMID:16033648
- Igfbp5: (TS22, RNA in situ) PMID:20436479; (TS23, RNA in situ) PMID:16602821; 3 more
- Dact1: (TS23, RNA in situ) PMID:21267068; (TS22, RNA in situ) PMID:16881060
- Astn1: (TS28, RNA in situ) PMID:16602821; (TS23, RNA in situ) PMID:16602821
- Kif1b: (TS23, RNA in situ) PMID:16602821; (TS28, RNA in situ) PMID:16602821; 1 more
- Wnt5a: (TS23, RNA in situ) PMID:21267068; (TS22, RNA in situ) PMID:14681479
- Nckap1: (TS28, RNA in situ) PMID:16602821; (TS23, RNA in situ) PMID:16602821
- Ccna2 (cyclin A2): (TS28, RNA in situ) PMID:16602821; (TS22, RNA in situ) PMID:14681479; 1 more
- Irx3: (TS23, RNA in situ) PMID:16602821; (TS28, RNA in situ) PMID:16602821; 1 more
- Zfp961: (TS28, knock-in reporter) PMID:24194600; (TS23, RNA in situ) PMID:16602821; 1 more
- Pitx1: (TS22, RNA in situ) PMID:14681479
- Zfp945: (TS23, RNA in situ) PMID:16602821; (TS28, RNA in situ) PMID:16602821
- Bloc1s2: (TS28, knock-in reporter) PMID:24194600
- Pdyn: (TS28, RNA in situ) PMID:16602821; (TS23, RNA in situ) PMID:16602821
- Fosb: (TS27, RNA in situ) PMID:15618518
- Rab43: (TS28, knock-in reporter) PMID:24194600
- Pola2: (TS22, RNA in situ) PMID:14681479
- Pemt: (TS23, RNA in situ) PMID:16602821; (TS28, RNA in situ) PMID:16602821
- Arid3a: (TS28, knock-in reporter) PMID:24194600
- Tubb3: (TS24, immunohistochemistry) PMID:23862023; (TS20, immunohistochemistry) PMID:23665444; 5 more
- Pip5k1a: (TS22, RNA in situ) PMID:14681479
- Zmat2: (TS21, RNA in situ) PMID:15618518
- Syt7: (TS22, RNA in situ) PMID:14681479
- Rab11fip5: (TS28, knock-in reporter) PMID:24194600
- AI837181: (TS28, knock-in reporter) PMID:24194600
- Igfbp3: (TS28, knock-in reporter) PMID:24194600
- Napa: (TS28, RNA in situ) PMID:16602821; (TS23, RNA in situ) PMID:16602821
- Tbx3: (TS28, RNA in situ) PMID:16602821; (TS23, RNA in situ) PMID:16602821; 1 more
- Barhl1: (TS27, RNA in situ) PMID:15618518
- Foxj1: (TS21, RNA in situ) PMID:15618518
- Mtch2: (TS28, knock-in reporter) PMID:24194600
- A4galt: (TS28, knock-in reporter) PMID:24194600
- Rtn2: (TS22, RNA in situ) PMID:14681479; (TS28, RNA in situ) PMID:16602821; 2 more
- Uso1: (TS28, RNA in situ) PMID:16602821; (TS23, RNA in situ) PMID:16602821
- Rufy2 (RUN and FYVE domain-containing 2): (TS27, RNA in situ) PMID:16033648
- Abhd5: (TS28, RNA in situ) PMID:16602821; (TS23, RNA in situ) PMID:16602821
- Dgcr6 (DiGeorge syndrome critical region gene 6): (TS23, RNA in situ) PMID:16602821; (TS28, RNA in situ) PMID:16602821
- Cxcl13: (TS28, RNA in situ) PMID:16602821; (TS23, RNA in situ) PMID:16602821
- Gls: (TS22, RNA in situ) PMID:14681479
- Slc1a3: (TS26, RNA in situ) PMID:8601800; (TS28, knock-in reporter) PMID:24194600; 3 more
- Rarb (retinoic acid receptor, beta): (TS28, immunohistochemistry) PMID:8174226
- Adamts4: (TS28, knock-in reporter); (TS28, knock-in reporter) PMID:24194600
- Mta1: (TS21, RNA in situ) PMID:15618518
- Msmo1: (TS23, RNA in situ) PMID:16602821; (TS28, RNA in situ) PMID:16602821; 1 more
- Fuca2: (TS22, RNA in situ) PMID:14681479
- Elavl4: (TS23, RNA in situ) PMID:16602821; (TS28, RNA in situ) PMID:16602821; 1 more
- Chgb: (TS23, RNA in situ) PMID:16602821; (TS28, RNA in situ) PMID:16602821
- Wnt7b: (TS22, RNA in situ) PMID:17953485; (TS22, RNA in situ) PMID:14681479; 1 more
- Nt5c2: (TS22, RNA in situ) PMID:14681479
- Otud4: (TS28, knock-in reporter) PMID:24194600
- Bub1b (BUB1B, mitotic checkpoint serine/threonine kinase): (TS22, RNA in situ) PMID:14681479
- Ttc28 (tetratricopeptide repeat domain 28): (TS28, RNA in situ) PMID:16602821; (TS23, RNA in situ) PMID:16602821
- Vsx2: (TS28, RNA in situ) PMID:16602821; (TS23, RNA in situ) PMID:16602821

Identifier: EMAPA:17536
Parent terms: part of diencephalon
Child terms with annotated genes: hypothalamus mantle layer (408); hypothalamus marginal layer (3); hypothalamus ventricular layer (465); hypothalamic nucleus (192); hypothalamus lateral zone (43); hypothalamus medial zone (151); hypothalamus periventricular zone (135); hypothalamus vascular element (1); hypothalamus subventricular zone (4); preoptic area (129); hypothalamus periventricular region (9); mammillary area (86)
